# GOBP_MITOCHONDRIAL_TRANSCRIPTION

Organism: Homo sapiens
Source: MSigDB 2026.2.Hs, GO biological process

mitochondrial transcription

Members (18):
KANSL1, TFAM, SLC25A33, MTERF1, KAT8, MTERF3, KANSL3, METTL4, TFB2M, FOXO3, POLRMT, TEFM, MRPL12, PRKAA1, TFB1M, MTERF2, TWNK, MTRES1

Exact source: GO:0006390
